# CBC192 (ERCC6L)

Organism: Homo sapiens
Source: Harmonizome dataset NURSA Protein Complexes
Set type: protein complex
Association: protein-protein complex associations by identification of protein in complex recovered using IP-MS
Measurement: protein complex by immuno-precipitation followed by mass spectrometry

Genes (144):
ABCF1, ACTA1, ACTB, ACTC1, ALDOA, ANXA1, ANXA2, ARHGEF2, BAIAP2L2, BEND3, BLM, CCAR2, CCT2, CCT3, CCT7, CHD8, CHERP, CNOT9, DAAM2, DCD, DDB1, DDIT4, DDX17, DDX3X, DDX3Y,
DDX46, DDX5, DDX50, DDX52, DIDO1, DSP, ECT2, EEF1A1, EEF1A2, EEF2, EFTUD2, EIF2S1, EIF4A3, ELOA, ENO1, ERCC6L, EWSR1, FNBP4, FUS, GAPDH, GTF2H3, GTF2I, GTF3C3, HCFC1, HLTF,
HNRNPA1, HNRNPA2B1, HNRNPD, HNRNPH2, HNRNPK, HNRNPR, HNRNPU, HSP90AA1, HSP90AB1, HSPA1B, HSPA1L, HSPA5, HSPA8, HSPD1, KIF23, KIF2C, KIFC1, KLF5, LDHA, LMNA, MAD1L1, MATR3, METTL2B, MICALL1, MKI67,
NFATC2IP, NOLC1, NONO, NUMA1, PARP1, PCBP1, PCBP2, PHF8, PNO1, POLDIP3, POLR1A, POLR1E, PRDX2, PRKDC, PRPF19, PRPF40A, PRPF8, PSME3, PSPC1, PTBP1, PWP2, RACGAP1, RAVER1, RBBP4, RBM10,
RBM15, RBM25, RBM26, RBM39, RFC1, RFC2, RFC3, RFC4, RFC5, RIF1, RPRD2, RPS27A, RUVBL1, RUVBL2, SART1, SCAF4, SCAF8, SET, SFPQ, SHROOM3, SNRNP200, SYMPK, TAF15, TBL3, TCOF1,
TKT, TOP1, TOP2A, TOP2B, TPI1, TPX2, TRIP13, TUBA1B, TUBA3E, TUBB, TUBB4B, U2AF1, U2SURP, UBTF, USP39, VIM, WDCP, WDR36, WRNIP1
